# trim21

Organism: Homo sapiens
Source: Harmonizome dataset GeneRIF Biological Term Annotations
Set type: biological term
Association: gene-biological term associations from literature-supported statements describing functions of genes
Measurement: association by literature curation

tripartite motif containing 21. This gene encodes a member of the tripartite motif (TRIM) family. The TRIM motif includes three zinc-binding domains, a RING, a B-box type 1 and a B-box type 2, and a coiled-coil region. The encoded protein is part of the RoSSA ribonucleoprotein, which includes a single polypeptide and one of four small RNA molecules. The RoSSA particle localizes to both the cytoplasm and the nucleus. RoSSA interacts with autoantigens in patients with Sjogren syndrome and systemic lupus erythematosus. Alternatively spliced transcript variants for this gene have been described but the full-length nature of only one has been determined. [provided by RefSeq, Jul 2008] (NCBI Entrez Gene Database, 6737)

Genes (7):
ESR1, FADD, GMPS, IRF3, TLR3, TLR4, TRIM21
